Disease: dystonia 9
Species: Homo sapiens
Database: Rat Genome Database disease ontology annotations
Description: A dystonia that is characterized by paroxysmal choreoathetosis and progressive spastic paraplegia, with episodes often precipitated by alcohol, fatigue, or emotional stress, and that has material basis in autosomal dominant inheritance of heterozygous mutation in the solute carrier family 2 member 1 (SLC2A1) gene on chromosome 1p34.
Identifier: DOID:0090044
Synonyms: DYT9; episodic choreoathetosis/spasticity; kinesigenic choreoathetosis with episodic ataxia and spasticity; paroxysmal choreoathetosis with episodic ataxia; paroxysmal choreoathetosis with spasticity
Parent terms: is a autosomal dominant disease; is a glucose transporter type 1 deficiency syndrome; is a dystonia; is a Muscle Spasticity
Evidence codes: EXP inferred from experiment; IAGP association of genotype and phenotype

Genes annotated directly (1):
- SLC2A1 (solute carrier family 2 member 1): EXP from CTD; IAGP from ClinVar; IAGP from OMIM; 15 more
